Adenocarcinoma of small intestine
Homo sapiens, DisGeNET, all sources

UMLS: C0278803
Class: Neoplastic Process

Score below 0.1, mostly text-mined (34):
- EGFR (epidermal growth factor receptor)
- ERBB2 (erb-b2 receptor tyrosine kinase 2)
- CTNNB1 (catenin beta 1)
- KRAS (KRas proto-oncogene, GTPase)
- MLH1 (mutL homolog 1)
- APC (APC regulator of Wnt signaling pathway)
- BRAF (B-Raf proto-oncogene, serine/threonine kinase)
- CDKN2A (cyclin dependent kinase inhibitor 2A)
- MRC1 (mannose receptor C-type 1)
- PIK3CA (phosphatidylinositol-4,5-bisphosphate 3-kinase catalytic subunit alpha)
- TP53 (tumor protein p53)
- ACVR1B (activin A receptor type 1B)
- ACVR2A (activin A receptor type 2A)
- BRCA2 (BRCA2 DNA repair associated)
- GSTM1 (glutathione S-transferase mu 1)
- MME (membrane metalloendopeptidase)
- MUC2 (mucin 2, oligomeric mucus/gel-forming)
- MUC5AC (mucin 5AC, oligomeric mucus/gel-forming)
- PIK3CB (phosphatidylinositol-4,5-bisphosphate 3-kinase catalytic subunit beta)
- PIK3CD (phosphatidylinositol-4,5-bisphosphate 3-kinase catalytic subunit delta)
- PIK3CG (phosphatidylinositol-4,5-bisphosphate 3-kinase catalytic subunit gamma)
- PTEN (phosphatase and tensin homolog)
- SLC2A1 (solute carrier family 2 member 1)
- SMARCA4 (SWI/SNF related BAF chromatin remodeling complex subunit ATPase 4)
- TWIST1 (twist family bHLH transcription factor 1)
- TYMS (thymidylate synthetase)
- ARID1A (AT-rich interaction domain 1A)
- USP10 (ubiquitin specific peptidase 10)
- SMUG1 (single-strand-selective monofunctional uracil-DNA glycosylase 1)
- HPGDS (hematopoietic prostaglandin D synthase)
- UGT1A1 (UDP glucuronosyltransferase family 1 member A1)
- PDXP (pyridoxal phosphatase)
- ARID2 (AT-rich interaction domain 2)
- HPP1
